# dynein complex

Organism: Xenopus tropicalis
Source: Gene Ontology annotations
Aspect: cellular component
Evidence codes: IEA electronic annotation

Any of several large complexes that contain two or three dynein heavy chains and several light chains, and have microtubule motor activity.

Genes annotated directly: part of, IEA (21):
dnah1, dnah10, dnah11, dnah12, dnah14, dnah2, dnah3, dnah5, dnah6, dnah7, dnah9, dnal4, dnhd1, dync2h1, dynll1, dynll2, LOC100488102, LOC100488188, LOC100490346, LOC100497007, LOC100497531

Further genes annotated to more specific terms (21):
dnaaf19, dnai1, dnai2, dnai3, dnai4, drc1, drc2, dync1i1, dync1i2, dync1li1, dync1li2, dync2i1, dync2i2, dync2li1, dynlrb1, dynlrb2, dynlt1, dynlt2b, dynlt4, dynlt5, LOC100498184

Identifier: GO:0030286
Parent terms: is a microtubule associated complex; is a catalytic complex
Child terms with annotated genes: axonemal dynein complex (14); cytoplasmic dynein complex (16)
